Phenotype: abnormal brain delta wave pattern
Species: Mus musculus
Database: Mouse Genome Informatics, Mammalian Phenotype annotations of single-gene genotypes
Description: any anomaly in the standard pattern of rhythmic and rapid fluctuation of electrical potential in the 0.5-4 Hz range between parts of the brain, often visualized on an electroencephalogram (EEG)
Identifier: MP:0014624
Synonyms: abnormal delta waveform; abnormal delte oscillations
Parent terms: is a abnormal brain wave pattern

Genes whose perturbation gives this phenotype (8):
- Npas2 (neuronal PAS domain protein 2): Npas2<tm1Slm>/Npas2<tm1Slm> PMID:16636276
- Shank3 (SH3 and multiple ankyrin repeat domains 3): Shank3<tm1.1Cya>/Shank3<tm1.1Cya> PMID:31275112
- Hnrnph2 (heterogeneous nuclear ribonucleoprotein H2): Hnrnph2<em1Jpat>/Y PMID:37463454
- Mecp2 (methyl CpG binding protein 2): Mecp2<tm1.1Joez>/Y PMID:22119903
- Per1 (period circadian clock 1): Per1<tm1Drw>/Per1<tm1Drw> PMID:15031135
- Sik3 (SIK family kinase 3): Sik3<Slp>/Sik3<+> PMID:27806374; Sik3<Slp>/Sik3<Slp> PMID:27806374
- Per3 (period circadian clock 3): Per3<tm1Drw>/Per3<tm1Drw> PMID:15031135
- Gabbr2 (gamma-aminobutyric acid type B receptor subunit 2): Gabbr2<tm1Bet>/Gabbr2<tm1Bet> PMID:15240800
